Organism: Homo sapiens
Source: Harmonizome dataset CCLE Cell Line Gene CNV Profiles
Set type: cell line
Association: gene-cell line associations by copy number variation of gene across cell lines
Measurement: copy number variation by microarray

High copy number (62):
LINC01216 PPP3CA-DT PPP3CA PDGFC CAMK2D SLC39A8 DCN TM4SF20 LUM KERA BAGE BANK1 MIR218-1 LINC00615 CCER1 EPYC BAGE2 BAGE3 BAGE4 SBF2-AS1 CD180 SBF2 TENM3 SLC2A3 SLC2A14
RAB26 MIR4516 MIR3180-5 SNORD60 UGT2B15 MIR1225 PKD1 MLST8 CASKIN1 TRAF7 VPS54 DNASE1L2 E4F1 PGP ECI1 BRICD5 ACTG1 RNPS1 MIR4717 MIR3677 MIR940 ABCA3 NPLOC4 TSC2 SLIT2
SLC35F2 FSCN2 FAAP100 MAST4 TPTE EID3 MID1 PRR20A PRR20E PRR20D PRR20C PRR20B

Low copy number (993):
MEOX2 ERBB2 CCDC60 GUSBP10 SLC37A2 AGMO STARD4-AS1 LOC100130849 CDC14C ZNF716 KSR1 MSI2 CFAP144P1 POU6F2-AS1 RASA4CP SPDYE1 MRPL32 C7orf25 PSMA2 MRPS24 LOC100506895 MIR3943 BLVRA LINC00957 UBE2D4
POLR2J4 OGDH POLM MIR4649 POLD2 AEBP1 YKT6 GCK DBNL PGAM2 MYL7 PPIA DDX56 TMED4 H2AZ2 MIR4657 NUDCD3 CAMK2B YAE1 LOC646999 RALA LINC00265 INHBA LSM5 RP9
LOC100130673 ZNRF2P1 MIR550A2 LINC00997 MIR550B2 NT5C3A RP9P KBTBD2 AUTS2 FKBP9 FKBP9P1 SUN3 HUS1 C7orf57 PKD1L1-AS1 UPP1 LINC02902 LINC00525 ZNF479 LOC401324 CCT6A SNORA15 NUPR2 CHCHD2 PSPH
PHKG1 SUMF2 ZNF713 MRPS17 DKFZp434L192 LOC650226 AQP1 GARS1 LOC401320 CRHR2 INMT MIR550B1 GGCT MIR550A1 DKFZP586I1420 ZNRF2 OR13C2 URGCP-MRPS24 URGCP LDAH VPS41 MTURN FKBP14 GPR141 MIR1200
EPDR1 SFRP4 STARD3NL AOAH-IT1 CBX3 NFE2L3 HNRNPA2B1 RPS2P32 MALSU1 GPNMB NUP42 IL6 SNORD93 TOMM7 LOC100506178 SNORA9 SNHG15 PURB MYO1G SNORA5A SNORA5B SNORA5C NACAD RAMP3 MIR550A3
HOXA9 HOXA2 HOXA7 HOXA10-HOXA9 HOXA4 HOXA5 HOXA3 HOXA1 LINC02860 HOXA10 HOTAIRM1 HOXA6 HOXA-AS3 HOXA10-AS MIR196B SKAP2 PRR15 TRIL RNY5 SEPTIN7P2 ADCY1 IGFBP3 IGFBP1 COA1 NPC1L1
ZMIZ2 SNX10 MPLKIP DPY19L1P1 INHBA-AS1 TNS3 MIR3914-1 MIR3914-2 HERPUD2 NIPSNAP2 SEPTIN14 DPY19L1 TBX20 EEPD1 KIAA0087 INMT-MINDY4 MINDY4 NOD1 PLA2G4E NEUROD6 FERD3L TWIST1 LGSN PLEKHA8 NME8
AOAH WIPF3 MATCAP2 MIR148A ZNRF2P2 DPY19L2P3 CLK2P1 FAM221A CCDC126 HYCC1 IGF2BP3 FASTKD4 CCM2 LOC100506497 LINC01446 TMEM196 POM121L12 POLR1F MIR3146 C8orf74 HPVC1 AVL9 EGFR-AS1 SEC61G PRPS1L1
NPVF ITPRID1 VOPP1 CYCS RPL23P8 DDC-AS1 SP4 PPP1R17 DPY19L2P1 GHRHR VSTM2A VSTM2A-OT1 ANLN TRA2A FIGNL1 SCRN1 SP8 STK31 GSDME PALS2 JAZF1-AS1 HOXA13 HOXA11 HOTTIP HOXA11-AS
EVX1 ADCYAP1R1 TAX1BP1 LOC441204 OCM PDE4DIP RNF216-IT1 PTP4A1 OSBPL3 KLHL7-DT ZDHHC4 ZNF853 INTS15 CPVL NPY SH2B2 KLHL7 VWC2 BMPER LOC100289561 MIR4285 DLX2 SPDYE6 ACTB FSCN1
FBXL18 MIR589 AGR2 ANKMY2 SOSTDC1 GRID2IP FAM220A AGR3 KDELR2 RAC1 PMS2CL AIMP2 USP42 RNF216 FIS1 PLOD3 CLDN15 MOGAT3 ZNHIT1 NAT16 AP1S1 VGF MIR4653 ACHE SERPINE1
TRIM56 MUC12 PKD1L1 COXFA4 EIF2AK1 MUC17 PER3P1 CDK13 CAMKMT AHR MACC1-AS1 MACC1 C1GALT1 WIPI2 RNF216P1 RBAKDN CD109 EEF1A1 RBAK RBAK-RBAKDN SLC17A5 PHF3 ZNF12 ITGB8 LANCL2
PMS2 DDX43 KHDC3L OOEP CGAS MTO1 HIBADH TMEM106B DAGLB EGFR RPA3 SPMIP7 KHDC1 DPPA5 DDC SEPTIN7 MIR3147 MIR548A2 SLC29A4 MYL10 CFAP299 ARL4A DLX1 ZPBP LRRC72
CYTH3 FCHSD2 CRYBG2 BRAT1 MIR4648 LFNG KHDC1L AMZ1 MIR30A MIR30C2 OGFRL1 ORAI2 VWDE FAM135A SDHAF4 LOC100131257 LOC100630923 PRKRIP1 COX7A2 LOC100506804 COL12A1 ANKRD36 PAPOLB RADIL AP5Z1
MIR4656 MIR4282 LINC01000 MIOS ST7-OT3 ST7-OT4 ST7-AS1 WNT2 ASZ1 CAPZA2 SCIN SLC25A51P1 METAP1D LMBRD1 KCNQ5-AS1 TNRC18 ANKRD7 ZNF683 LIN28A CHST12 GLCCI1 LINC00472 TTYH3 SNX13 CDC50A
CALN1 COL9A1 RAPGEF5 MMD2 SENP6 HYAL4 HYAL6P TMEM229A LMOD2 ASB15 SPAM1 NDUFA5 TAS2R16 ST7-AS2 CFTR IKZF1 HAT1 GNA12 TSPAN13 FEZF1 FEZF1-AS1 JAZF1 CTTNBP2 ARMC10 SMAP1
COBL BZW2 CRPPA-AS1 FOXK1 CAV2 CAV1 WASL IQUB GALNT17 LOC154872 ELFN1 MRM2 HECW1 NUDT1 RNF133 RNF148 SPMIP4 NAPEPLD RPL19P12 SLC13A1 WNT16 INTS1 PSMG3-AS1 TFAMP1 PSMG3
TMEM184A MAFK LRRC17 TES GRB10 UNCX NRF1 CALU UBE2H OPN1SW RNA5SP244 MIR96 MIR182 MIR183 IRF5 CCDC136 LOC100130705 ATP6V1F GARIN1A SMKR1 KCP UGT1A1 CPA2 TMEM209 KLHDC10
SSMEM1 MEST MESTIT1 CPA1 CEP41 MIR335 TSGA13 CPA5 COPG2 MIR29A MIR29B1 KLF14 PGA3 HTR1B NPSR1 ICA1 ING3 CPED1 MIR4655 SLC26A5 PMPCB PSMC2 MDFIC DNAJC2 SNX8
TSPAN12 PHF14 PGA4 MICALL2 PTPRZ1 ZNF890P LHFPL3-AS2 LINC01004 ZFAND2A LHFPL3-AS1 CYP2W1 MIR339 TSPAN33 SMO LOC407835 TPI1P2 TNPO3 ZC3HC1 CPA4 KMT2E-AS1 MYO6 HILPDA LOC642366 ISL1 IMPG1
POT1 RINT1 EFCAB10 MCC PRRT4 RBM28 MGC27345 IMPDH1 GPR37 TMEM168 LSMEM1 SMIM30 GPR85 STK17A MIR3666 ETV1 AASS IQCE FBXL13 ZNF815P HBP1 PRKAR2B DUS4L CREB5 KMT2E
LAMB1 SLC26A4-AS1 CBLL1 DLD EIF3IP1 FILIP1 LOC442497 FOXL3-OT1 HMGN3-AS1 HMGN3 LEP ALKBH4 MIR5090 MIR4467 LRWD1 POLR2J IRAK1BP1 COX19 STRIP2 AHCYL2 DNAH11 CDHR3 LRRC4 GCC1 PAX4
ARF5 FSCN3 SND1-IT1 FLJ44511 PDGFA COL28A1 STEAP1B IFRD1 LCA5 CADPS2 ELOVL4 LINC02903 SYPL1 DNAJB9 THAP5 PIK3CG BCAP29 CCDC71L CARD11 FLNC MFSD8 ABHD18 ATXN7L1 MIR593 MIR129-1
HEY2 ORC5 ZNF800 HDDC2 LOC643623 PNPLA8 GPR146 DPY19L2P2 TPBG IBTK PARP8 C6orf58 MTCL3 KIAA0408 RNF146 PHIP MIR592 RSPO3 PRKAR1B DNAAF5 PARD3 PELO METTL2B RIPPLY2 CYB5R4
AMPH TENT5A SMPDL3A FABP7 CLVS2 B3GAT2 STX7 ST7 SLC26A4 RNF217-AS1 GPR22 UGT1A6 UGT1A5 UGT1A4 UGT1A9 UGT1A7 UGT1A3 UGT1A10 UGT1A8 COL19A1 SUGCT CUX1 HINT3 TRMT11 TBX18
TAAR5 TAAR3P SLC18B1 SNORD101 RPS12 SNORA33 SNORD100 LINC00326 TAAR8 TAAR6 HDAC9 GET4 SUN1 PPP1R3A FAM20C ECHDC1 ADAP1 SRPK2 FST NDUFS4 CENPW RNF138P1 PRSS35 ITGA2 ESM1
HSPB3 GZMA GZMK SNX18 DHX29 GPX8 MIR449B CCNO MIR449A MIR449C MCIDAS MRAP2 NAMPT FOXP2 TTK RWDD2A PGM3 LINC-PINT TCF21 LINC01312 VNN2 VNN3P GJA1 COG5 SLC26A3
NMBR SERINC1 BCLAF1 MTFR2 TAAR2 TAAR1 TAAR9 RNF217 MTREX MIR3662 SIM1 MIR5687 MIR4465 ZNF277 LCE3D SNAP91 CEP162 CDC20B POU3F2 TMEM244 LAMB4 ARHGAP18 MIR581 SPDYE7P SBDSP1
LSM8 GPER1 SAMTOR UMAD1 TYW1 MIR3668 VNN1 SND1 ADAT2 PEX3 NT5E FUCA2 ATG5 KCND2 HYMAI SF3B5 LARP1B HSF2 ABCB5 LINC01010 CRPPA ALDH8A1 SMLR1 PLPP1 IL31RA
DDX4 EIF3B VTA1 NDUFAF4 HMGA1P7 SLC2A12 CITED2 NHSL1-AS1 CCDC28A LINC01621 NPSR1-AS1 DOP1A FBXL4 LOC100132735 MTRES1 GARIN1B LINC01277 ACTBL2 TFEC ME1 LINC01013 MIR4643 PRDM13 CCNC SLC35D3
IL22RA2 OLIG3 POPDC3 MIR2113 IFT22 CCN2 ANKRD55 LOC285740 OR2A4 CTAGE9 FAM3C LIN28B-AS1 ENPP1 LTV1 SNORD50B SNHG5 SNORD50A LOC645434 TPD52L1 UBE3D THEMIS ARG1 IL6ST NXPH1 MYB
ADGRG6 MMS22L MCHR2-AS1 MCHR2 REPS1 ABRACL COQ3 LOC100507462 PNISR SYNCRIP MANEA CHN2 LOC100130476 QRSL1 MED23 TSTD3P NHEG1 MIER3 SETD9 POPDC1-AS1 SNX14 PBOV1 PRDM1 CRYBG1 ENPP3
ZC2HC1B STX11 GJA10 CASP8AP2 LIN28B PDE7B GPBP1 MKLN1 PERP MIR3145 HEBP2 SRSF12 PNRC1 PM20D2 BRD7P3 GABRR1 PLN ECT2L LOC153910 TBPL1 HECA UFL1 FHL5 AHI1-DT LOC100287632
LYRM2 MDN1 SAMD3 DGKB SH3BGRL2 VGLL2 NUS1 TNFAIP3 BCKDHB HACE1 IL20RA USP45 MAP3K1 SLC38A9 RTN4IP1 RFX6 PLAGL1 BEND3 RAB32 MIR4464 KATNBL1P6 SLC35A1 RARS2 GPR63 LINC01590
AKAP7 AKIRIN2 SPACA1 RRAGD UBE2J1 MET FAXC MIR3692 PDE1C HS3ST5 AHI1 HTR1E GJB7 CGA ASF1A MYCT1 FBXO5 MTRF1L VIP RSPH4A TSPYL4 PEX7 EPM2A RFPL4B ARFGEF3
SEC63 FAM162B GPRC6A ZUP1 KPNA5 FAM229B CCN6 TUBE1 FBXO30 POM121 RNGTT AMD1 GTF3C6 SLC60A2 RPF2 CNR1 DCPH1 COL10A1 RMND1 ZBTB2 NT5DC1 GPR6 MAP3K7 ORC3 PHACTR2
TRAF3IP2-AS1 TRAF3IP2 FUT9 MIR548B MCM9 ITGA1 DDO SMIM8 SLC22A16 MIR4466 CALHM6 L3MBTL3 CALHM5 HIVEP2 CACNA1B LOC285762 LAMA4 RWDD1 ZBTB24 CD164 PPIL6 MICAL1 SMPD2 NHSL1 NR2E1
OSTM1 PDSS2 AKAP12 EMB ADGB GSTM2P1 SLC16A10 TMEM242 HBS1L CFAP206 TPI1P3 REV3L NOX3 ELMO1 TBC1D32 CDC40 TSPYL1 CALHM4 TFB1M CLDN20 PLG RGS17 IYD EPHA7 GOPC
DCBLD1 SERAC1 FRK GLI3 ARL15 ULBP3 GTF2H5 ULBP1 RAET1G RAET1E ULBP2 RAET1K LRP11 MROCKI MARCKS CCDC162P CEP57L1 SESN1 HDAC2 POPDC1 FAM184A LOC100507557 SNX3 ANKRD6 EPB41L2
MAS1 IFNGR1 CDK19 NUP43 ASCC3 LOC100422737 AGPAT4-IT1 TYW1B ZNF292 FYN LOC100128176 RAET1L C6orf163 TRAPPC3L SYNJ2-IT1 MAP3K4 RAET1E-AS1 AIG1

Gene set: MESSA
disease: uterine sarcoma (Cell Line Ontology, CLO_0007677)
